# dicycloverine

Organism: Rattus norvegicus
Source: DrugCentral

Targets (4):
- Chrm1 (cholinergic receptor, muscarinic 1): pKi 8.61; gpcr
- Chrm2 (cholinergic receptor, muscarinic 2): pKi 7.33; gpcr
- Pgrmc1 (progesterone receptor membrane component 1): pIC50 6.327; membrane receptor
- Vcsa2 (variable coding sequence A2): pKi 6.538; unclassified
